Organism: Homo sapiens
Source: HGNC gene groups

Members (2):
- MIR24-2
- MIR24-1

Gene group: MicroRNA MIR24 family (MIR24)
The miR-24 microRNA precursor is a small non-coding RNA molecule that regulates gene expression. microRNAs are transcribed as ~70 nucleotide precursors and subsequently processed by the Dicer enzyme to give a mature ~22 nucleotide product. In this case the mature sequence comes from the 3' arm of the precursor. The mature products are thought to have regulatory roles through complementarity to mRNA. miR-24 is conserved in various species, and is clustered with miR-23 and miR-27, on human chromosome 9 and 19. Recently, miR-24 has been shown to suppress expression of two crucial cell cycle control genes, E2F2 and Myc in hematopoietic differentiation and also to promote keratinocyte differentiation by repressing actin-cytoskeleton regulators PAK4, Tsk5 and ArhGAP19. References: PMID:19748357, PMID:17906079.
Identifier: HGNC group 1738
Parent terms: subgroup of MicroRNAs (MIR)
